Structure: chordotonal organ precursor cell
Species: Drosophila melanogaster
Database: Alliance of Genome Resources curated wild-type expression
Description: Precursor cell that gives rise to at least one cell of a chordotonal organ (Bodmer and Jan, 1987; Ghysen et al., 1986; zur Lage et al, 1997).
Identifier: FBbt:00005216
Parent terms: is a peripheral sensory precursor cell
Child terms with annotated genes: lateral abdominal chordotonal organ precursor cell (12); embryonic immature chordotonal neuron (2); chordotonal organ sensory mother cell (11)

Genes expressed here (29):
- fd3F (forkhead domain 3F): (embryonic stage 13, RNA in situ) PMID:14745961; (embryonic stage 14, RNA in situ) PMID:22698283; 4 more
- Dnaaf5 (Dynein axonemal assembly factor 5): (embryonic stage 15, RNA in situ) PMID:22698283
- Tektin-A (Tektin A): (embryonic stage 15, RNA in situ) PMID:22698283
- CdGAPr (Cd GTPase activating protein-related): (embryonic stage 13, RNA in situ) PMID:10842085; (embryonic stage 14, RNA in situ) PMID:10842085
- Hsp23 (Heat shock protein 23): (embryonic stage 11, immunohistochemistry) PMID:14617383; (embryonic stage 11, RNA in situ) PMID:14617383; 1 more
- IFT46 (Intraflagellar transport 46): (embryonic stage 11, RNA in situ) PMID:21283833; (embryonic stage 15, RNA in situ) PMID:22698283
- Dhc93AB (Dynein heavy chain at 93AB): (embryonic stage 15, in situ reporter) PMID:22698283; (embryonic stage 15, RNA in situ) PMID:22698283
- unc (uncoordinated): (embryonic stage 11, RNA in situ) PMID:21283833
- Sp1 (Sp1): (embryonic stage 13, transcript expression) PMID:10559487; (embryonic stage 13, RNA in situ) PMID:10559487
- rempA (reduced mechanoreceptor potential A): (embryonic stage 15, RNA in situ) PMID:22698283
- pont (pontin): (embryonic stage 15, RNA in situ) PMID:11080158; (embryonic stage 17, RNA in situ) PMID:11080158; 1 more
- CG3769 (uncharacterized protein): (embryonic stage 15, RNA in situ) PMID:22698283
- dila (dilatory): (embryonic stage 12, RNA in situ) PMID:21283833; (embryonic stage 12, RNA in situ) PMID:21750193; 8 more
- tilB (touch insensitive larva B): (embryonic stage 15, RNA in situ) PMID:22698283
- Root (Rootletin): (embryonic stage 11, RNA in situ) PMID:21283833
- Wdr92 (WD repeat domain 92): (embryonic stage 13, RNA in situ) PMID:29743191
- ato (atonal): (embryonic stage 11, in situ reporter) PMID:10774724; (embryonic stage 13, in situ reporter) PMID:15296748
- Rfx (Rfx): (embryonic stage 11, RNA in situ) PMID:21283833; (embryonic stage 13, RNA in situ) PMID:21283833; 2 more
- btv (beethoven): (embryonic stage 15, RNA in situ) PMID:22698283
- iav (inactive): (embryonic stage 15, RNA in situ) PMID:22698283; (embryonic stage 15, in situ reporter) PMID:22698283
- rl (rolled): (embryonic stage 11, immunohistochemistry) PMID:10457022
- cato (cousin of atonal): (embryonic stage 10, RNA in situ) PMID:10772796; (third instar larval stage, RNA in situ) PMID:10772796; 1 more
- Oseg4 (Outer segment 4): (embryonic stage 11, RNA in situ) PMID:21283833
- Dnali1 (Dynein axonemal light intermediate chain 1): (embryonic stage 15, RNA in situ) PMID:22698283
- Oseg1 (Outer segment 1): (embryonic stage 11, RNA in situ) PMID:21283833
- Dhc62B (Dynein heavy chain at 62B): (embryonic stage 15, RNA in situ) PMID:22698283
- rept (reptin): (embryonic stage 16, RNA in situ) PMID:11080158; (embryonic stage 15, RNA in situ) PMID:11080158; 1 more
- Zmynd10 (Zinc finger MYND-type containing 10): (embryonic stage 15, RNA in situ) PMID:22698283
- nan (nanchung): (embryonic stage 15, in situ reporter) PMID:22698283

Further genes annotated to more specific terms (10):
- rho (rhomboid)
- salm (spalt major)
- spir (spire)
- pnt (pointed)
- sca (scabrous)
- Dnaaf4 (Dynein axonemal assembly factor 4)
- insc (inscuteable)
- sna (snail)
- sens (senseless)
- sc (scute)
